Organism: Homo sapiens
Source: Alliance of Genome Resources disease annotations
Evidence codes: IAGP association of genotype and phenotype

Associated genes (1):
- PAX6 (paired box 6): implicated, IAGP

Disease: coloboma of optic nerve
Identifier: DOID:11975
Synonyms: COLOBOMA OF OPTIC DISC; Congenital coloboma of the optic nerve; Morning glory syndrome; Optic nerve coloboma
Parent terms: is a coloboma; is a visual pathway disease
